Organism: Homo sapiens
Source: Harmonizome dataset TISSUES Text-mining Tissue Protein Expression Evidence Scores
Set type: tissue
Association: protein-tissue associations from automated text-mining of biomedical literature
Measurement: association by text-mining

Genes (465):
BGLAP, PTH, ALPP, ALPL, ALPG, NOTCH1, BMP2, IGF1, TNFRSF11B, ACP3, MSLNL, SOST, BMP7, ACAN, RUNX2, CTSK, MMP13, NF1, SPP1, CST7, CALCA, LAX1, PTN, MGAM, PTHLH,
SP7, SLC7A11, TNFSF11, SRCIN1, LCTL, IHH, LRP5, ALAD, INS, HYLS1, COL1A1, FGF2, TGFB1, ESR1, BCS1L, ADAMTS5, GH1, CSN1S1, CNOT8, LEP, IGFBP3, COL1A2, VDR, FGFR3, SOX9,
CAPN15, CRP, SLC25A29, COMP, FMOD, ALB, DYSF, NAA20, COL2A1, NAA60, IBSP, TAC1, CA10, MMP3, BMP4, SPARC, CD68, VEGFA, IL1B, NUTM1, PCNA, PTBP2, MMP9, LMBR1, CFL1,
BGN, SHOX, FOS, BMP3, SRMS, AKR1B1, TSPO, KRT86, CAMP, GDF5, S100G, TTN, DCN, HBA2, PHOSPHO1, IL6, GHR, MMP2, CD34, TGFB2, PITX1, SHH, BMP6, ADAMTS4, NOG,
RUNX1T1, SMUG1, DMD, MEPE, NCOA1, DKK1, TIPIN, MMP1, TNF, TCTN3, CAPN3, TNFRSF11A, DNAH8, SRR, ESR2, GAP43, HBA1, NAT10, TDP1, PTGS2, ADAMTS3, PFN2, NPPC, CPN1, FAM3C,
POSTN, RCN3, HOXD11, HOXD12, F8, PTH1R, NGF, POMC, PGRMC1, TNRC6A, CD44, PRG4, EXT1, RALA, COL9A1, PTBP1, FGF1, CALCR, UBE2K, FCF1, MTMR4, IGFBP5, MGP, DLX5, INTS5,
DNTT, CNMD, CLEC3A, TIMP1, LIPM, LEPROTL1, PIN1, PRRC2A, TCTN1, TCTN2, MED12, MLX, THBS2, DYNC2H1, NEK1, CLEC2B, CLEC10A, IL1RN, ACE, FGF23, IGFBP1, APC2, GC, FLNA, GAN,
TBX4, IRX5, PPARG, FGF7, AKT1, NOS3, MATN3, CASR, LARS1, KNTC1, GLI3, HSD11B2, TACR1, NOCT, HEBP1, SP9, PAPPA, MTDH, NDUFS2, MRPL49, ALPK3, PIK3C2A, GNE, EDA, CA2,
TGFB3, WRNIP1, CXCL12, COL10A1, AR, ISM2, TRPS1, COL5A1, SGO1, ACP6, FN1, BIN3, MPZ, COPS3, JUN, MYOD1, TBCA, CYP4V2, ANKLE2, PAPSS2, SQSTM1, NOVA2, FUT2, IFT122, BMP2K,
CAPNS1, GAPDH, SPATA21, URB2, WNT3A, CASP3, SOD2, UBR5, HOXA11, GJA1, ZNF467, THY1, PTGER4, NAA50, TES, KNL1, CEBPZ, PRELP, F2, NFATC1, BMPR1A, MMD, TRPV1, NPPA, SHKBP1,
CMYA5, SIGLEC15, DYNC1I1, CTXN2, NRM, GALNS, FAM120A, USP1, MAG, BMP1, CKM, CKAP2, BMP5, AHSG, POLR1A, GDF10, TP53, OSR2, EPHB1, CRELD2, WDR35, BDNF, PER1, MYOG, FLT1,
LEPROT, ZPR1, ELL, EVC, KDR, RECQL4, ULK1, MMP8, SLC51A, OMD, SELENON, HHAT, MTOR, PDGFB, TRPC4AP, BCHE, CACNA1F, SIX4, GDNF, IGFBP2, IRX1, COL16A1, ACVR1, AFF3, HOXD13,
NPS, CSF1R, EFNB2, FAF2, CACNA1B, FGF4, NEFH, ANKLE1, PNMA2, WIPF2, UBR1, GOT2, UNC45A, LDB3, BCO1, GFAP, EVI5, CCN2, TNS1, PFAS, VCAN, IL1A, WNT1, FGF21, TF,
MCM8, LXN, NPY, ADM, TRIM63, ASRGL1, RALB, GDF2, AKAP8L, SSBP3, SYTL5, DPYSL2, CD109, NAT9, TPR, MIA3, MMP14, FGFR1, TNC, CFAP74, GLB1, IRS1, MSX2, SETD1A, NELL1,
PMP22, PCDH20, TNK1, OPLAH, UST, RALGAPA1, GHRH, DLL1, ACVR2A, KAT2B, CLEC3B, IFITM2, APOE, TESMIN, HIF1A, WSB1, IFT80, ACP5, PAPOLB, ACVR2B, EMP1, THEM4, IGF1R, DSEL, GNAS,
KHDRBS3, FABP4, FGFR2, KITLG, CXCL1, GLI2, PTGFRN, SOCS2, SHBG, ATF7, WDR20, CS, ENC1, IAPP, IGF2, BAG1, MAPK14, CNTF, RXRA, AMBN, SUPT6H, TIMP2, ST8SIA2, NOX4, NES,
OSTN, LY86, ZDHHC17, NTF3, KCTD12, BHLHE40, VEZF1, CA6, BCAN, JMJD6, SEBOX, NOTO, MYF5, RAB3D, SLC34A2, VWF, OIT3, PLA2G1B, PHPT1, HFE, ADCY6, EIF3K, BMP8B, HDAC8, HIP1R,
DRG2, COL3A1, ANGPT1, FXYD1, WNT10B, SHF, EXT2, PHF20, EVC2, GSN, PTCH2, FBL, ACHE, THUMPD1, G6PD, TNMD, CDC5L, CARD17P, PTGES2, DDR2, HAT1, MRI1, NMS, KARS1, PARK7,
CHI3L1, ARHGDIA, SOD3, ACKR5, LGALS3, FECH, ADK, KMT2A, EPB41, PYGB, PYGL, PYGM, PTGES, CSH1, CSH2

Gene list: tibia
The shin bone: the inner and larger bone of the leg below the knee; it articulates with the femur and head of the fibula above and with the talus below. (BRENDA Tissue and Enzyme Source Ontology, BTO_0001252)
